Organism: Homo sapiens
Source: ChEA3 tissue library, fibroblast
Content: genes co-expressed with the factor in samples of this tissue

Co-expressed genes (300):
PLCE1 ANK3 WIPF3 ME2 TTC28 GPM6A RP11-694O4.1 LMOD3 TPH1 RAB11FIP1 MLLT3 WIPF2 NEGR1 HSPA4 STAB1 NEDD4L MACC1 ZNF26 VTI1BP1 FOXP1 RP11-229P13.2 EML6 SLC2A4 FAM107A PCDHGA10
UBE2W PPARA GTF2IP13 XXBAC-BCX105D18.9 RNF168 UGT2B11 HNRNPA1P54 RP4-569D19.5 RP11-641D5.1 HSPA1B BRICD5 AVL9 MAVS PLTP LPAR4 MYCL SHOX PLEKHA3 GOLGA2P10 ZC3H18 L2HGDH IGFBPL1 SSTR2 PHF2P2 ASB15
TAC3 MTRNR2L4 KAT7 DOC2A TNRC6B CCDC74BP1 DNMT3A SPINT2 DCAF16 PPM1K ZNF462 ZNF106 SPECC1 RBM22P2 ZNF8 IRGQ ZC3H8 RP11-549A6.1 CATSPERH RAD9A NKX6-2 PRRG3 SLFN13 RP11-315D16.2 NFATC2IP
NNAT CTD-2192J16.22 CCR10 CBFA2T2 TRIM33 KLK11 BRWD1 ARHGAP9 KCNJ6 SINHCAFP3 DNASE1 DISP3 PGA5 SCAND2P SLITRK5 HES6 C14orf180 NR6A1 NEUROG2 ZNF785 UBXN11 ERN2 CADPS ZNF562 ST3GAL2
RASL11B ARHGAP28 GABRG2 SFTPA2 GDPGP1 FGF12 VN1R31P KNOP1 ABTB3 P2RY11 METTL2B SEMA6B BRD9P2 EYA1 SACK1F SCN7A TSPAN33 ZNF500 QPRT ZNF519 PIAS2 MTRNR2L6 ORAI2 ACACB ZBTB18
NEIL1 ZNG1C AC010086.1 BCAS4 DDI2 ZNF426 FUZ PTCD1 RP11-468E2.4 PCSK7 BPTF LINC02210 GPR62 CD47 SHH PDE4C ZNF383 SFSWAP MAPKAPK5 PLEKHM1P1 ATP2A1 MPHOSPH8 FUT9 BAZ2B NARF
POLR1G MYO15A ZNF397 ANKS1A ZNF850 RPS6KA5 JMJD8 ATM ZNF766 ZNF445 TREH RBM25 NTRK1 NGB DHTKD1 AC016561.1 MPV17L SPIRE2 RP11-688D15.2 KCNB1 GADD45G PLD5 RP11-164N20.2 CHST12 ATP6V0A2
XRCC2 FGD6 LRIG2 FZD3 GATAD1 ZNF506 DMAC2L TEN1-CDK3 TCHH FHDC1 SLC25A37 COQ8A NOL9 LRRC10B TTC7B POTED ISG20L2 GNG4 GLB1L3 ZNF333 LRFN1 FOXH1 PPARGC1B ARID3A ZDHHC22
ZNF844 ZNF891 ZNF556 SLC24A2 CCNI2 STARD9 CIITA HINFP RGS12 RPSAP48 TTYH2 MTRFR CLMN EPB41 TMEM120B DGCR6 SLC18A3 RIMKLA RNFT2 BX072566.1 DEGS2 ZNF587 VHL PPP1R17 RABGAP1L
INTU SURF6 CEP68 CAPS HLA-DQA1 SKIL PRKAR2A TAF10 ADD2 MIB1 SLC35E3 FAM221A CA5A ZNF714 ZNF713 OPRD1 ING5 ACOT11 POLR2J3 RNASEK-C17orf49 RP11-574K11.31 NEUROG3 ABHD18 SEPTIN6 RGMA
ZNF813 COG8 IGHE POFUT4 ITIH3 CHD6 OPA3 GS1-393G12.13 ATP1A3 LRCH3 RP11-619A10.1 CHD7 MAP3K9 RPP14 SLC32A1 TMEM192 ATCAY BRI3BP MYO7A ARHGAP26 POU2F1 ATXN3 PHKG1 DAAM1 ACVR2B
ELP2 ZNF814 BICDL1 CARD14 PAQR7 CATSPERG FLVCR1 ITGA9 INPP5B SCYL3 PHF14 ZNF121 KLRD1 A1BG ZNF431 NANOG BOD1L1 SRSF5 GK5 MARK1 ANKS1B CTD-2521M24.4 TPSG1 SNCAIP IFITM10

Transcription factor: TFDP2 (transcription factor Dp-2)
